Organism: Homo sapiens
Source: Enrichr library Enrichr Users Contributed Lists 2020
Set type: gene lists contributed by users
Resource: https://maayanlab.cloud/Enrichr

Genes (12):
PIGA, ASB11, PIR, ZRSR2P1, ASB9, BMX, ACE2, AP1S2, CA5B, ZRSR2, CLTRN, VEGFD

Gene set: Genes in chrX:15200000-15800000
